Organism: Homo sapiens
Source: Enrichr library Jensen TISSUES
Set type: genes or proteins expressed in a tissue or cell type
Resource: http://tissues.jensenlab.org/

Genes (111):
SOX9 AMH H1-4 H4C13 LIF NANOS2 H4C4 DAZL POU5F1 IGF2R PTER H1-0 OR6C2 DNMT1 PRDM14 ITPA APRT GDF9 H2AC18 ALB DDX4 HP GATA4 H4C15 H1-1
TSIX LDHA GYPA HPRT1 PGK1 PIWIL1 MYC DMRT1 XIST TP53 HRAS UTF1 NANOS1 SALL4 CDK1 SRY H4C8 BMP15 FOXL2 AK1 DNMT3B OGA CPEB1 LSM14A PEG3
SOX2 TBC1D25 H4C9 DNMT3L LDHC CDK2 H4C6 H4C1 H4C5 NANOS3 LDHB PGK2 NOBOX FIGLA H2AC20 APPL1 SNORD22 CDKN2A KLF4 CRYBA1 PIWIL4 SLBP DNMT3A PGM1 LIN28A
ZP3 MYCL CSN2 ACY1 FUT4 ATM OR1J2 H4C3 MACROH2A1 ZNF141 H4C11 TERT H4C16 IGF2 H4C12 NAT9 MFAP4 POU3F2 RAD51 H4C14 AURKB COIL CDX2 MYT1L H4C2
CYP19A1 PRM2 CCNB1 PGM3 HDAC1 CTCF NANOG MPI NPM2 RSPO1 KRTAP5-9

Gene list: Somatic_cell
